Relations of Homo sapiens HPGD in curated interaction databases, through Pathway Commons

HPGD interacts with APP (BioGRID) [PMID 21832049]; C18orf21 (BioGRID) [PMID 33961781]; CCR1 (BioGRID) [PMID 33961781]; EZH2 (BioGRID) [PMID 36517590]; IGF1R (IntAct) [PMID 31585087]; LRP4 (IntAct) [PMID 31585087]; MBNL1 (BioGRID) [PMID 33961781]; NR2C2 (BioGRID) [PMID 30463901]; OR2A4 (BioGRID) [PMID 33961781]; PTPN1 (IntAct) [PMID 31585087]; SLC25A6 (BioGRID) [PMID 33961781]; STAT5B (IntAct) [PMID 31585087].